zymogen activation
Bos taurus, Gene Ontology annotations

The proteolytic processing of an inactive enzyme to an active form.

Identifier: GO:0031638
Synonyms: zymogen activation by proteolytic cleavage
Parent terms: is a protein processing
Child terms with annotated genes: plasminogen activation (9); trypsinogen activation (1)
Aspect: biological process
Evidence codes: IBA biological aspect of ancestor; IDA direct assay; IEA electronic annotation; ISS sequence or structural similarity

Genes annotated directly (13):
- CFD (complement factor D): involved in, ISS; IEA
- CTSC (cathepsin C): involved in, IDA (has input UniProtKB:P10144) PMID:20435891
- CTSH (cathepsin H): involved in, ISS; IBA
- CTSV (cathepsin V): involved in, ISS
- F12 (coagulation factor XII): involved in, IBA; IEA
- F9 (coagulation factor IX): involved in, IDA PMID:6782101; IBA; IEA
- GZMK (granzyme K): involved in, IEA
- HGFAC (HGF activator): involved in, IBA
- HP (haptoglobin): involved in, IBA
- MMP14 (matrix metallopeptidase 14): involved in, IBA; IEA; ISS
- OMA1 (OMA1 zinc metallopeptidase): involved in, ISS
- PRSS12 (serine protease 12): involved in, IBA
- VSIR (V-set immunoregulatory receptor): involved in, IEA

Further genes annotated to more specific terms (10):
FGG KLKB1 PLAUR TMPRSS9 TMPRSS15 PLAU APOH F11 PGK1 PLAT
